Organism: Rattus norvegicus
Source: miEAA, miRWalk GO mature

microRNAs (1):
rno-miR-1-3p

microRNA set: GO0046696 lipopolysaccharide receptor complex
